Organism: Rattus norvegicus
Source: Alliance of Genome Resources disease annotations
Evidence codes: IEA electronic annotation

Associated genes (1):
- Nfkbia (NFKB inhibitor alpha): implicated via orthology, IEA based on NFKBIA (Hsa)

Disease: ectodermal dysplasia and immunodeficiency 2
An ectodermal dysplasia and immunodeficiency that is characterized by variable features of ectodermal dysplasia (e.g., hypo/anhidrosis, sparse hair, tooth anomalies) and various immunologic and infectious phenotypes of differing severity and that has material basis in heterozygous mutation in the NFKBIA gene on chromosome 14q13.
Identifier: DOID:0081079
Synonyms: anhidrotic ectodermal dysplasia with immunodeficiency 2; anhidrotic ectodermal dysplasia with T-cell immunodeficiency, autosomal dominant; EDAID2; hypohidrotic ectodermal dysplasia with immunodeficiency 2; NFKBIA-RELATED DISORDER
Parent terms: is a autosomal dominant disease; is a ectodermal dysplasia and immune deficiency
